Organism: Schizosaccharomyces pombe
Source: Gene Ontology annotations
Aspect: biological process
Evidence codes: IEA electronic annotation; ISO sequence orthology

Genes annotated directly (3):
- bud6 (actin-interacting protein 3): involved in, ISO
- bzz1 (diacylglycerol-binding protein Bzz1): involved in, IEA
- wsp1: involved in, IEA

Further genes annotated to more specific terms (9):
arp2, dip1, arc1, vrp1, arc2, arc3, arc4, arp3, arc5

GO term: actin nucleation
The initial step in the formation of an actin filament, in which actin monomers combine to form a new filament. Nucleation is slow relative to the subsequent addition of more monomers to extend the filament.
Identifier: GO:0045010
Synonyms: actin filament nucleation
Parent terms: is a actin filament organization
Child terms with annotated genes: Arp2/3 complex-mediated actin nucleation (11)
